# encephalomyelitis

Organism: Saccharomyces cerevisiae S288C
Source: Alliance of Genome Resources disease annotations
Evidence codes: IEA electronic annotation

A general term indicating inflammation of the BRAIN and SPINAL CORD, often used to indicate an infectious process, but also applicable to a variety of autoimmune and toxic-metabolic conditions. There is significant overlap regarding the usage of this term and ENCEPHALITIS in the literature.

Associated genes (7):
- HMG2 (hydroxymethylglutaryl-CoA reductase (NADPH) HMG2): implicated via orthology, IEA based on Hmgcr (Rno)
- RHO1 (Rho family GTPase RHO1): marker via orthology, IEA based on Rhoa (Rno)
- HMG1 (hydroxymethylglutaryl-CoA reductase (NADPH) HMG1): implicated via orthology, IEA based on Hmgcr (Rno)
- MOG1 (Ran GTPase-binding protein MOG1): implicated via orthology, IEA based on Rangrf (Rno)
- ECM14 (putative metallocarboxypeptidase): marker via orthology, IEA based on Cpb2 (Rno)
- AQY1 (Aqy1p): marker via orthology, IEA based on Aqp4 (Rno)
- NPL3 (mRNA-binding protein NPL3): implicated via orthology, IEA based on SRSF9 (Hsa)

Further genes annotated to more specific terms (1):
- PEP4 (proteinase A)

Identifier: DOID:640
Synonyms: encephalitis &/or myelitis; inflammatory encephalomyelitis; myeloencephalitis
Parent terms: is a central nervous system disease; is a Inflammation
Child terms with annotated genes: chronic fatigue syndrome (1)
